Organism: Caenorhabditis elegans
Source: TransmiR v3, ChIP-seq

Level 1: binding at a predicted promoter (38):
- cel-mir-1824
- cel-mir-8201
- cel-mir-5552
- cel-mir-4924
- cel-mir-249
- cel-mir-48
- cel-lin-4
- cel-mir-239a
- cel-mir-5549
- cel-mir-4920
- cel-mir-34
- cel-mir-82
- cel-mir-8186-1
- cel-mir-246
- cel-mir-230
- cel-mir-354
- cel-mir-52
- cel-mir-8195
- cel-mir-356a
- cel-mir-4937
- cel-mir-4932
- cel-mir-8200
- cel-mir-1832a
- cel-mir-1830
- cel-mir-60
- cel-mir-75
- cel-mir-51
- cel-mir-243
- cel-mir-78
- cel-mir-5547
- cel-mir-794
- cel-mir-799
- cel-mir-4935
- cel-mir-8190
- cel-mir-4936
- cel-mir-8192
- cel-mir-84
- cel-mir-53

Level 2: binding at a promoter supported by high-throughput data (14):
cel-let-7, cel-mir-56, cel-mir-55, cel-mir-66, cel-mir-2215, cel-mir-74, cel-mir-8186-2, cel-mir-229, cel-mir-54, cel-mir-49, cel-mir-65, cel-mir-241, cel-mir-73, cel-mir-64

Transcription factor: let-418 (Protein let-418)
